# DNA demethylation

Organism: Danio rerio
Source: FishEnrichr library Phenotype GeneRIF Predicted zscore
Set type: genes predicted for the term from their co-expression with genes already linked to it

Genes (45):
- selenoh (selenoprotein H)
- tnni1a (troponin I type 1a (skeletal, slow))
- fgf5 (fibroblast growth factor 5)
- ube2ib (ubiquitin-conjugating enzyme E2Ib)
- nr4a3 (nuclear receptor subfamily 4, group A, member 3)
- pth1a (parathyroid hormone 1a)
- get1 (guided entry of tail-anchored proteins factor 1)
- ccndx (cyclin Dx)
- cdc6 (cell division cycle 6 homolog (S. cerevisiae))
- pak1 (p21 protein (Cdc42/Rac)-activated kinase 1)
- hdac1 (histone deacetylase 1)
- pbx4 (pre-B-cell leukemia transcription factor 4)
- pth4 (parathyroid hormone 4)
- aurkb (aurora kinase B)
- desi2 (desumoylating isopeptidase 2)
- pax3b (paired box 3b)
- dazl (deleted in azoospermia like)
- her8a (hairy-related 8a)
- dbx1b (developing brain homeobox 1b)
- aurka (aurora kinase A)
- plk1 (polo-like kinase 1 (Drosophila))
- elavl2 (ELAV like RNA binding protein 2)
- eomesa (eomesodermin homolog a)
- ghsra (growth hormone secretagogue receptor a)
- snw1 (SNW domain containing 1)
- dkc1 (dyskerin pseudouridine synthase 1)
- fgf23 (fibroblast growth factor 23)
- dpy30 (dpy-30 histone methyltransferase complex regulatory subunit)
- cxcr2 (C-X-C motif chemokine receptor 2)
- apela (apelin receptor early endogenous ligand)
- cdk2 (cyclin dependent kinase 2)
- smad5 (SMAD family member 5)
- mespba (mesoderm posterior ba)
- kiss2 (kisspeptin 2)
- en1a (engrailed homeobox 1a)
- cnot8 (CCR4-NOT transcription complex, subunit 8)
- ruvbl1 (RuvB-like AAA ATPase 1)
- bmb (brambleberry)
- chn1 (chimerin 1)
- grip2a (glutamate receptor interacting protein 2a)
- ifng1r (interferon gamma related)
- cyp19a1a (cytochrome P450 family 19 subfamily A member 1a)
- ptmab (prothymosin alpha b)
- vamp2 (vesicle-associated membrane protein 2)
- med10 (mediator complex subunit 10)
